# 1q21.1 microdeletion syndrome

Organism: Homo sapiens
Source: Enrichr library Rare Diseases AutoRIF Gene Lists
Set type: genes associated with a disease
Resource: https://amp.pharm.mssm.edu/geneshot/

Genes (22):
RBM8A, PCM1, CHUK, BAZ2B, MAMLD1, EFEMP1, ATR, IRF6, TP63, MACROD2, MBD5, MYC, SORBS1, RIPK4, KLF15, KLF4, BCR, HYDIN2, SOX2, PMP22, CHAT, ACP6
